Gene set: PMC12657396-Table_1.xls-FOS-TFs-Transcription_factor_FOS
Species: Homo sapiens
Database: Harmonizome dataset Rummagene Transcription Factor Associations 2026
Study: PMC12657396
Set type: transcription factor
Association: gene-transcription factor associations from automated text-mining of biomedical literature
Measurement: association by text-mining

Genes (124):
ARID2 ARID4B ARNT ATF1 BHLHE40 BRD1 BRD4 BRD9 CBFB CDK7 CDK9 CREB1 CREM CTCF DNMT3A E2F1 E2F4 E4F1 EBF1 EGR1 EGR3 ELF1 EP300 ERG ETS1
FIP1L1 FLI1 FOXP2 GABPA GABPB1 GLIS1 GLIS3 HDAC1 HNRNPLL HOXA7 HOXB13 INO80 IRF9 KAT7 KDM2B KDM4A KLF1 KLF9 KMT2A KMT2B KMT2C KMT2D MAFB MAFF MAFK
MAX MAZ MBD4 MCRS1 MED1 MEF2B MZF1 NCAPH2 NFKB1 NFXL1 NKRF NRF1 OVOL1 PAX5 PBX3 PITX3 POLR2A PRPF4 RBBP4 RBPJ RUNX1 RUNX1T1 RUNX2 RUVBL2 RXRA
SIN3A SMARCA4 SMARCC1 SMC3 SPI1 SRF SRSF1 SS18 STAG1 STAT3 SUZ12 TBP TBXT TCF12 TCF3 TCF7L1 TEAD4 TFAP2A TFAP2B TFAP2C TP63 TRIM24 TRIM28 USF1 VEZF1
WT1 XRN2 ZBED2 ZBTB11 ZBTB17 ZBTB33 ZBTB42 ZBTB48 ZBTB7A ZEB1 ZIC2 ZIC5 ZNF148 ZNF263 ZNF281 ZNF316 ZNF318 ZNF341 ZNF350 ZNF407 ZNF547 ZNF600 ZNF629 ZNF692
